Relations of Homo sapiens RBP4 in curated interaction databases, through Pathway Commons

RBP4 interacts with ALB (HPRD) [PMID 571335]; ARL4C (BioGRID) [PMID 33961781]; CANX (HPRD) [PMID 8549676]; CRYBA4 (IntAct/BioGRID) [PMID 28514442, 33961781]; FTH1 (IntAct/BioGRID) [PMID 28514442, 33961781]; GRB2 (IntAct/BioGRID) [PMID 18230642, 18624398]; HESX1 (IntAct/BioGRID) [PMID 28514442, 33961781]; KLHL24 (IntAct/BioGRID) [PMID 28514442]; LAMTOR5 (BioGRID) [PMID 23241634]; MARCKSL1 (IntAct/BioGRID) [PMID 28514442, 33961781]; MSRB3 (IntAct/BioGRID) [PMID 28514442, 33961781]; MTO1 (IntAct/BioGRID) [PMID 28514442, 33961781]; NAA10 (BioGRID) [PMID 33961781]; NAA15 (BioGRID) [PMID 33961781]; NMU (BioGRID) [PMID 33961781]; POLR3A (BioGRID) [PMID 33961781]; POLR3B (BioGRID) [PMID 33961781]; POLR3D (IntAct/BioGRID) [PMID 28514442, 33961781]; POLR3E (BioGRID) [PMID 33961781]; RBBP6 (BioGRID) [PMID 18624398]; RIPPLY3 (IntAct) [PMID 35914814]; RPE65 (HPRD) [PMID 15009723]; SNX21 (BioGRID) [PMID 33961781]; TMEM205 (IntAct/BioGRID) [PMID 28514442, 33961781]; TMEM223 (BioGRID) [PMID 33961781].
RBP4 interacts with TRADD (IntAct) [PMID 30561431]; TTR (BIND/IntAct/BioGRID/HPRD) [PMID 574085, 8549676, 10052934, 11853533, 21777382, 29997244]; UBE2U (BioGRID) [PMID 33961781]; ZRANB1 (BioGRID) [PMID 35944360].
RBP4 is in a complex with TTR (CORUM) [PMID 8639713].